spinal cord motor neuron cell fate specification
Danio rerio, Gene Ontology annotations

The process in which a cell becomes capable of differentiating autonomously into a motor neuron in an environment that is neutral with respect to the developmental pathway.

Identifier: GO:0021520
Parent terms: is a neuron fate specification; part of spinal cord motor neuron differentiation
Aspect: biological process
Evidence codes: IEA electronic annotation; IGI genetic interaction; IMP mutant phenotype

Genes annotated directly (7):
- znf488 (zinc finger protein 488): acts upstream of or within, IMP PMID:32680935
- shha (sonic hedgehog signaling molecule a): acts upstream of or within, IMP PMID:9242415
- gan (gigaxonin): acts upstream of or within, IMP PMID:31503551
- mnx2b (motor neuron and pancreas homeobox 2b): acts upstream of or within, IGI with ZFIN:ZDB-MRPHLNO-130401-1, ZFIN:ZDB-MRPHLNO-130401-2, ZFIN:ZDB-MRPHLNO-130403-1 PMID:23122226 | involved in, IEA
- drd4a (dopamine receptor D4a): acts upstream of or within, IMP PMID:23707737
- mib1 (MIB E3 ubiquitin protein ligase 1): acts upstream of or within, IMP PMID:17442701; IMP PMID:9007241
- smo (smoothened, frizzled class receptor): acts upstream of or within, IMP PMID:12167410
